GO term: cholesterol transfer activity
Species: Gallus gallus
Database: Gene Ontology annotations
Description: Removes cholesterol from a membrane or a monolayer lipid particle, transports it through the aqueous phase while protected in a hydrophobic pocket, and brings it to an acceptor membrane or lipid particle.
Identifier: GO:0120020
Synonyms: cholesterol carrier activity
Parent terms: is a sterol transfer activity
Aspect: molecular function
Evidence codes: IBA biological aspect of ancestor; IEA electronic annotation; ISS sequence or structural similarity

Genes annotated directly (7):
- ABCG5 (ATP binding cassette subfamily G member 5): contributes to, IBA; IEA
- ABCG8 (ATP binding cassette subfamily G member 8): contributes to, IBA; IEA
- APOA1 (apolipoprotein AI): contributes to, IEA | enables, IBA; IEA
- APOA5 (apolipoprotein A5): enables, IBA
- CETP (cholesteryl ester transfer protein): enables, IEA; ISS
- SCP2 (sterol carrier protein 2): enables, ISS
- STAR (steroidogenic acute regulatory protein): enables, IEA; ISS

Genes annotated directly: enables, IEA (8):
- OSBPL2 (oxysterol binding protein like 2)
- STARD3 (StAR related lipid transfer domain containing 3)
- ABCG1 (ATP binding cassette subfamily G member 1)
- NPC1 (NPC intracellular cholesterol transporter 1)
- PLTP (phospholipid transfer protein)
- LOC112532644 (steroidogenic acute regulatory protein, mitochondrial-like)
- ABCA1 (ATP binding cassette subfamily A member 1)
- STARD3NL (STARD3 N-terminal like)

Genes annotated directly: enables, IBA; IEA (5):
GRAMD1C, APOA4, GRAMD1B, STARD5, APOB
